abnormality of the ischium
Homo sapiens, Harmonizome dataset HPO Gene-Disease Associations

An anomaly of the ischium, which forms the lower and back part of the hip bone. (Human Phenotype Ontology, HP_0003174)

Link: http://compbio.charite.de/hpoweb/showterm?id=HP:0003174
Set type: phenotype
Association: gene-phenotype associations by mapping disease genes to disease phenotypes
Measurement: association by data aggregation

Genes (9):
- ABCC9 (ATP binding cassette subfamily C member 9)
- COL11A1 (collagen type XI alpha 1 chain)
- COL11A2 (collagen type XI alpha 2 chain)
- COL2A1 (collagen type II alpha 1 chain)
- INPPL1 (inositol polyphosphate phosphatase like 1)
- KAT6B (lysine acetyltransferase 6B)
- LIFR (LIF receptor subunit alpha)
- TBX15 (T-box transcription factor 15)
- TRIP11 (thyroid hormone receptor interactor 11)
